GTPase activating protein binding
Candida albicans SC5314, Gene Ontology annotations

Binding to a GTPase activating protein.

Identifier: GO:0032794
Synonyms: GAP binding
Parent terms: is a protein binding
Aspect: molecular function
Evidence codes: IPI physical interaction

Genes annotated directly (1):
- SDD3: enables, IPI with CGD:CAL0000181133 PMID:39688394
